IRF9 human tf ARCHS4 coexpression
Homo sapiens, Enrichr library ARCHS4 TFs Coexp

Set type: genes whose expression correlates most with the named gene across public RNA-seq samples
Resource: http://amp.pharm.mssm.edu/archs4

Genes (299):
SHKBP1, EVI2B, IFITM2, TMC8, RASSF2, PSD4, CXCR1, UNC93B1, CIMAP1B, TRAPPC14, TGFB1, CTSS, UNC13D, IRF7, RIPK3, TNFRSF1A, ABTB1, VSIR, MXD1, SIGLEC14, P2RY13, LITAF, CLEC7A, NCF1, RASGRP4,
WAS, RASSF5, SAP25, MNDA, IL16, STAT6, CD53, HLA-A, NADK, B2M, MEFV, RARA, ITGAX, HELZ2, CCDC88B, PILRA, GSTK1, PARP10, MX2, ITM2B, TLR8, TBC1D10C, SEMA4D, MYO1G, PIK3R5,
ADAM8, HCAR2, LFNG, PRKD2, ZBTB7B, GIMAP1-GIMAP5, SH3BP1, GPBAR1, EFHD2, ATG16L2, FAM157A, SIPA1, PSMB9, DPEP2, UBA7, CFP, FRAT1, YPEL3, MYD88, ACAP1, ARHGAP27, BTN3A1, OGFR, FPR1, FLOT2,
ICAM3, ANXA11, GRK2, PLEKHO2, NFAM1, TLR2, LYN, C11orf21, TRIM25, PBXIP1, ZBP1, GSDMD, BTN3A3, FGR, PLCB2, TAGLN2, SYTL1, HLA-DRB1, RGS19, DTX3L, OSCAR, FGD3, STXBP2, LST1, FGD2,
CYBC1, NFKB2, STX11, HLA-B, CEACAM3, FCGR3B, CORO1A, TNFRSF14, VAV1, APOBEC3A, GIMAP6, PSMB8, TYMP, TAP2, ADCY7, BCL3, FPR2, LIMD2, CASP1, LRRC25, RIN3, OAS1, GIMAP8, TMEM71, TIPE2,
CYTH1, ARHGAP45, LGALS9, IL10RA, LSP1, PARVG, PREX1, OAS3, MPEG1, TFEB, TMC6, VASP, ARAP1, RASAL3, CXCR2, TXNIP, RHOG, NCF2, APOL3, TRANK1, DENND1C, DOCK8, TMEM127, LCP2, LILRA5,
RNASET2, RPS6KA1, LAPTM5, AQP9, CORO7, OR52K3P, TNFAIP2, AKNA, FFAR2, LILRA6, IRF5, SLC12A9, THEMIS2, PTPRCAP, IL6R, SIGLEC9, SNX20, EHBP1L1, PTAFR, R3HDM4, TNFRSF10C, SPI1, COTL1, NLRC5, TNIP1,
CSF2RB, PARP9, HCLS1, JAK3, IRF2, CDC42SE1, SH3BP2, CYBA, LILRB2, HCK, MSRB1, NCF4, GIMAP1, FCGR3A, IL17RA, RNPEPL1, SELL, SASH3, RNF149, GNAI2, PPM1M, PPP1R18, OAS2, RGS14, GLT1D1,
TAGAP, MVP, PTPN6, GIMAP5, WIPF1, PIK3CD, SECTM1, RNF166, ATP2A3, CD37, ADGRE3, BCL6, MMP25, PTK2B, LCP1, HLA-C, PRKCD, SMAP2, NCF1C, ISG20, CSK, APBB1IP, GMIP, TYROBP, LILRA2,
NAGK, ALOX5, ARHGAP30, ZDHHC18, INPP5D, PARP12, TRADD, IFI35, TRIM21, ABCA7, NCF1B, C19orf38, DBNL, ADGRE5, JAML, RUNX3, ITGB2, ARRB2, SIRPB1, ARSA, MYO1F, S1PR4, PML, GPR132, TAP1,
LILRB3, PSTPIP1, CYTH4, AC018755.18, RAB43, RAC2, CD300LB, RIPOR2, STK40, LRP10, SBNO2, LY6E, CD3E, PARP14, RHBDF2, TEP1, SELPLG, GPSM3, ARHGAP4, RASGRP2, IRF1, SP110, TCIRG1, CTDSP1, FMNL1,
XPO6, SUN2, ARHGEF1, AP5B1, C5AR1, MOB3A, SIRPB2, ARHGAP25, DEF6, NBEAL2, TNFRSF1B, GBP2, TYK2, ADGRG3, ELL, DOK3, STAT2, KIAA0040, SHFL, LRCH4, HK3, ARHGAP9, NOD2, SIGLEC5
